Organism: Mus musculus
Source: Enrichr library MGI Mammalian Phenotype 2017
Set type: genes associated with a phenotype

Genes (39):
Apaf1 Bbc3 Casp12 Casp3 Casp9 Cd44 Cebpb Dab2ip Dapk1 Dph1 Dusp6 Eef2 Eef2k Eif2ak2 Endog Fadd Faf1 Glrx Hsf1 Ift122 Ip6k2 Map3k5 Mbd4 Mlh1 Ndrg1
Noa1 Pawr Pmaip1 Ppif Raf1 Ripk1 Ripk3 Setd7 Spp1 Smug1 Spout1 Stat1 Tradd Trim27

Set: MP:0008944 decreased sensitivity to induced cell death
